chr1 214208349 214208464
Rattus norvegicus, miEAA, miRBase Cluster precursor

microRNAs (2):
rno-mir-3574, rno-mir-210
